Organism: Homo sapiens
Source: miEAA, miRTarBase mature

microRNAs (14):
- hsa-miR-493-5p
- hsa-miR-892a
- hsa-miR-4666a-5p
- hsa-miR-190a-3p
- hsa-miR-221-3p
- hsa-miR-548v
- hsa-miR-222-3p
- hsa-miR-6867-5p
- hsa-miR-223-5p
- hsa-miR-574-5p
- hsa-miR-412-5p
- hsa-miR-1277-5p
- hsa-miR-5011-5p
- hsa-miR-187-5p

microRNA set: STN1
